Organism: Homo sapiens
Source: ChEA3 tissue library, other lower GI
Content: genes co-expressed with the factor in samples of this tissue

Co-expressed genes (300):
UBE2D2 PIGA NME9 ZNF253 SRSF11 TAF13 ZNF799 THUMPD1 CD24 CHORDC1 TRA2A ANKRA2 RP11-258C19.4 RP11-517P14.7 CTD-2542C24.14 RP1-7G5.5 EFHC2 SMC5 BNIP3P17 VN1R83P CCDC39 SEPTIN14 RP11-326C3.16 MT-ATP8 EMC2
TMEM167B RP11-397J20.1 SUMO2P19 ZNF816-ZNF321P BMS1P16 RP11-562I5.2 RP4-800G7.3 MTATP6P26 DCD CTD-2623N2.3 CTD-2331H12.5 RP11-724O16.1 AC004383.3 TRIM60P18 HNRNPDL CTD-2561J22.2 OSTCP1 FAM199X RP11-242D8.2 AC087350.1 RP11-562I5.1 CTD-2062F14.2 DYNLT2 AC008914.1 RP11-255H23.5
RP11-110I1.5 MFAP3L LRRC39 BNIP3P16 AC015922.7 ALG6 ZNF572 USP9YP21 RP11-585F1.6 SYT14 RP3-468K18.6 SREK1 PAIP1P1 POPDC3 YWHAE AL138706.1 VN1R42P GMFB WDSUB1 SMIM17 AC008746.5 FOXD4L5 SINHCAF BNIP3P39 AKAP19
FRRS1 PNN ZNF702P AC079753.4 ZNF726 TTC32 OTUD6B NUP62CL RPSAP72 RP13-210D15.8 UFM1 SPATA9 DENND2C RAD23B SNRPGP14 SPATA2P1 SNRNP48 MSTN RP11-573M3.3 RP11-478C6.6 VN1R81P GOLGA8J CNTN3 GALNT4 ZNF443
RP11-488L18.4 RBM25 RP11-814E24.3 ZNF626 RP11-155G14.5 MTND6P21 YWHAZP4 NOXRED1 LRTM1 DCAF17 ADAT2 TEX56P RP3-382I10.7 MTND5P28 AC069282.6 PHF11 PTGES3P2 ZBED8 PCNP PP2D1 CLK1 FGL1 PLEKHG7 RP11-521C10.1 HMGB1
SECISBP2L C5orf24 LIMS1 IFT80 FUT9 TTC41P ARGLU1 CYCSP34 TRMT13 ZFP2 RMI1 OCLM UFL1 AL109927.1 ANGPTL5 GLMN RP11-458F8.1 NME5 ST3GAL6 RPGR GTF2H2C_2 HESX1 UBE2K ZNF670 ZNF878
CTC-493P15.2 RP11-454L9.2 UBE2E1 CATSPERE GOLGA8CP RP11-64D22.1 RP11-632K20.7 HNRNPH1 PPIL3 GOLGA6L9 SFPQ LMAN1 LYPLA1 SAR1A VPS26A KLRF1 RP1-39G22.4 RANP4 SLC68A2P NMD3P1 ARL13A TLCD4-RWDD3 ENPP5 IMPG1 RP11-410L14.1
PRPF40A B3GALNT1 CDC42 CLHC1 KARS1P3 ZNF354A FCF1P2 HTR1F TAS2R20 ERI2 RABL3 RP11-603J24.9 RP11-611L7.2 SPDYA PEX3 ARFIP1 RP11-526D8.11 RXFP1 RP11-65E22.2 TLCD5 KLF8 CTD-2124B8.2 SPCS3 OOSP1P2 RSL24D1P11
ZNF763 MTND5P19 PTGES3 ZNF723 RPL31P52 HAT1 DENR AP000295.9 RP11-390G14.1 EIF4EP1 EIF1AX SET AC007000.10 RIPK2 ACTR2 RP11-349G13.3 AC011290.5 RP11-365F18.6 ARL6 MTND4P15 LRGUK DPY19L2P4 NXT2 CFAP44 RP11-728K20.1
ARL5AP3 COPS2 TIMM9P2 BCAP29 RUMY4 SCML2P2 MAP2K4P1 LRIT3 ZNF833P CEP70 CDC42SE2 DYNC2LI1 PNISR BBS10 RP11-299J3.6 YAP1 AC009237.2 UBXN4 AC005776.1 TMTC3 ELOCP19 CTD-3105H18.4 PMP2 HNRNPA3P12 LRRC70
SEPTIN14P4 CALM2P2 TM9SF3 ZRANB2 RP11-463D19.2 SPCS2P4 ACSL4 TMEM165 PPM1B POLI AP1S2 BTBD8 HOOK1 CUL5 MT-ND5 OR1H1P RP3-408N23.4 HNRNPA3 STAM2 GTPBP10 AC026348.1 RP11-1365D11.1 PDZD8 ZBTB6 RP3-418A9.3
RCN2 JRKL RP11-30L15.4 GOLT1B ZNF807P TTC14 ERVFRD-3 FAM174A IKZF5 TDRD6 EFCAB7 SIX4 MAGOH2P RP11-606M12.1 AC074117.13 ZNF540 KLHL14 RP11-569A2.2 AACSP1 FCF1 FRG1GP XIAP BAG5 SS18L1 PJVK

Transcription factor: DMRTA1 (DMRT like family A1)
